salvage pathways of pyrimidine deoxyribonucleotides
Mus musculus, MouseCyc, ConsensusPathDB

Genes (6):
- Tk2 (thymidine kinase 2, mitochondrial)
- Cda (cytidine deaminase)
- Tymp (thymidine phosphorylase)
- Tk1 (thymidine kinase 1)
- Apobec1 (apolipoprotein B mRNA editing enzyme, catalytic polypeptide 1)
- Aicda (activation-induced cytidine deaminase)
